Phenotype: abnormal hair cell morphology
Species: Mus musculus
Database: Mouse Genome Informatics, Mammalian Phenotype annotations of single-gene genotypes
Description: any structural anomaly of the sensory epithelial cells of the inner ear
Identifier: MP:0000045
Parent terms: is a abnormal inner ear morphology; is a abnormal mechanoreceptor morphology
Child terms with annotated genes: abnormal cochlear hair cell morphology (210); abnormal vestibular hair cell morphology (48); abnormal kinocilium morphology (21)

Genes whose perturbation gives this phenotype (2):
- Slc26a4 (solute carrier family 26, member 4): Slc26a4<tm1.1Dontu>/Slc26a4<tm1.1Dontu> PMID:21811566
- Myo7a (myosin VIIA): Myo7a<26SB>/Myo7a<26SB> PMID:9680294; Myo7a<3336SB>/Myo7a<3336SB> PMID:9680294; Myo7a<4494SB>/Myo7a<4494SB> PMID:9680294; 1 more

Further genes annotated to more specific terms (220):
Ripor2, Vangl1, Whrn, Fgf10, Gsdme, Tecta, Marveld2, m12Anu, Scarb2, Bbs1, Slitrk6, mix, Ntrk2, Gabrb3, Slc19a2, Hes5, Bdnf, Fat4, Jag1, Atoh1, Gpsm2, Gy, Slc12a7, Otof, Apoe,
Slc7a8, Bbs4, S1pr2, Kcnq4, Acan, Cmah, Thra, Strc, Spry2, Fscn2, Lrrn1, Gata3, Hr, Stk32a, Prickle1, Slc26a5, Ppip5k2, Smpx, Ercc1, Baiap2l2, Psap, Atf2, Sec24b, Gabrb2, Grxcr2,
Lrp6, Six1, Cldn14, Igf1r, Hmx3, Sun1, Insc, Nog, Pou1f1, Esr2, Gjb6, Crsl, Myo15a, Myo6, Mitf, Thrb, Gabra5, Hmx2, Clic5, Kcne1, Itga8, Cm, Fgfr3, Celsr1, Bmp4,
Cys1, cir, Actb, Fgf20, Espn, Mcoln3, Otog, Adgrv1, Klhl18, Msrb3, Idua, Polg, Ocm, Wdpcp, Clrn1, Lmx1a, Fgfr1, Srrm4, Grid1, Tmprss3, Chd7, Nfkb1, Bsn, Col11a1, Emx2,
Rdx, Ror2, Mctp1, Tmc1, Cacng2, Ror1, Cachd1, Elmod3, Slc1a3, Loxhd1, Osbpl2, Hgf, Fbxo2, Tmtc4, Jag2, Gfi1, Tub, Myo3a, Ednrb, Hoxb2, Tprn, Calca, Kcnq1, Casp3, Actg1,
Dchs1, Mkks, Slc7a14, Slc12a6, Rest, Ap1g1, Pcdh15, pvt, Barhl1, Atp8b1, Slc44a2, Cdc14a, Klc2, Cldn11, Myo3b, Pls1, Pknox2, Atp2b2, Elmod1, Ercc6, Map3k1, Sox2, Kcnma1, Cc2d2a, nmf118,
Gpx1, Naglu, Eya1, Nptn, Tshr, Tomt, Slc25a13, Cib2, Ptprq, Pou3f4, Hes1, Atp6v1b1, Tmem43, Cdh23, Eps8, Gas2, Pou4f3, Cldn9, Ankrd6, Ngfr, Pax8, Usp53, Pdzd7, Notch1, Mpv17,
Alg10, Nr2f1, Chrna9, Slc17a8, Ercc8, Synj2, Grxcr1, Wfs1, Fzd4, Cobl, rda, P2rx2, Cacna1d, Espnl, Dvl3, Syne4, Tmie, Mir96, Slc4a7, Cib3, Scrib, Ndp, Ush2a, Ptk7, Chrna10,
Ildr1, Kcnj10, Sod1, Ucn, Eps8l2, Ush1g, Vangl2, Kit, Slc12a2, Lhfpl5, Mks1, Wbp2, Lama2, Ntrk3, Mif, Tmem63b, Cdkn1b, Triobp, Ush1c, Cdkn2d
